# CD55

Organism: Homo sapiens
Source: miEAA, miRTarBase mature

microRNAs (71):
hsa-miR-1248, hsa-miR-942-5p, hsa-miR-6853-3p, hsa-miR-4760-3p, hsa-miR-515-5p, hsa-miR-1252-5p, hsa-miR-6732-5p, hsa-miR-5590-3p, hsa-miR-3190-3p, hsa-miR-142-5p, hsa-miR-4799-5p, hsa-miR-670-3p, hsa-miR-4776-3p, hsa-miR-192-3p, hsa-miR-4465, hsa-miR-6809-3p, hsa-miR-656-3p, hsa-miR-3200-3p, hsa-miR-548c-3p, hsa-miR-548az-5p, hsa-miR-6833-5p, hsa-miR-1297, hsa-miR-34b-3p, hsa-miR-340-5p, hsa-miR-7977,
hsa-miR-6846-5p, hsa-miR-4753-3p, hsa-miR-190a-3p, hsa-miR-130b-5p, hsa-miR-26b-5p, hsa-miR-5697, hsa-miR-664b-5p, hsa-miR-136-5p, hsa-miR-542-3p, hsa-miR-6848-5p, hsa-miR-4716-3p, hsa-miR-16-5p, hsa-miR-6884-3p, hsa-miR-875-5p, hsa-miR-548ah-5p, hsa-miR-1237-3p, hsa-miR-651-3p, hsa-miR-3144-3p, hsa-miR-6813-3p, hsa-miR-5011-5p, hsa-miR-124-3p, hsa-miR-548t-5p, hsa-miR-410-3p, hsa-miR-4645-3p, hsa-miR-26a-5p,
hsa-miR-3692-3p, hsa-miR-1238-3p, hsa-miR-548m, hsa-miR-5189-3p, hsa-miR-3148, hsa-let-7a-5p, hsa-miR-3938, hsa-miR-6805-5p, hsa-miR-4489, hsa-miR-6516-3p, hsa-miR-6794-5p, hsa-miR-6124, hsa-miR-519e-5p, hsa-miR-627-3p, hsa-miR-3609, hsa-miR-532-5p, hsa-miR-664a-3p, hsa-miR-4278, hsa-miR-132-3p, hsa-miR-4752, hsa-miR-1277-5p
